Organism: Homo sapiens
Source: Human Phenotype Ontology gene annotations

Genes with this phenotype in their diseases (117):
- ABCB4 (ATP binding cassette subfamily B member 4): gallbladder disease 1 (OMIM:600803)
- ABCD3 (ATP binding cassette subfamily D member 3): congenital bile acid synthesis defect 5 (OMIM:616278, 1/1)
- AGL (amylo-alpha-1,6-glucosidase and 4-alpha-glucanotransferase): glycogen storage disease III (OMIM:232400)
- ALMS1 (ALMS1 centrosome and basal body associated protein): Alström syndrome (ORPHA:64, occasional)
- AMOTL1 (angiomotin like 1): craniofaciocardiohepatic syndrome (OMIM:621192, 1/1)
- AP1S1 (adaptor related protein complex 1 subunit sigma 1): MEDNIK syndrome (OMIM:609313, 1/6)
- ARL6 (ARF like GTPase 6): Bardet-Biedl syndrome 1 (OMIM:209900); Bardet-Biedl syndrome (ORPHA:110, occasional)
- ASAH1 (N-acylsphingosine amidohydrolase 1): Farber disease (ORPHA:333, very rare)
- ASL (argininosuccinate lyase): Argininosuccinic aciduria (ORPHA:23, occasional); argininosuccinic aciduria (OMIM:207900)
- ATP6AP1 (ATPase H+ transporting accessory protein 1): immunodeficiency 47 (OMIM:300972, 1/2)
- BBIP1 (BBSome interacting protein 1): Bardet-Biedl syndrome (ORPHA:110, occasional)
- BBS1 (Bardet-Biedl syndrome 1): Bardet-Biedl syndrome 1 (OMIM:209900); Bardet-Biedl syndrome (ORPHA:110, occasional)
- BBS10 (Bardet-Biedl syndrome 10): Bardet-Biedl syndrome (ORPHA:110, occasional)
- BBS12 (Bardet-Biedl syndrome 12): Bardet-Biedl syndrome (ORPHA:110, occasional)
- BBS2 (Bardet-Biedl syndrome 2): Bardet-Biedl syndrome (ORPHA:110, occasional)
- BBS4 (Bardet-Biedl syndrome 4): Bardet-Biedl syndrome (ORPHA:110, occasional)
- BBS5 (Bardet-Biedl syndrome 5): Bardet-Biedl syndrome (ORPHA:110, occasional)
- BBS7 (Bardet-Biedl syndrome 7): Bardet-Biedl syndrome (ORPHA:110, occasional)
- BBS9 (Bardet-Biedl syndrome 9): Bardet-Biedl syndrome (ORPHA:110, occasional)
- CC2D2A (coiled-coil and C2 domain containing 2A): Joubert syndrome 9 (OMIM:612285, 1/20); COACH Syndrome 2 (OMIM:619111, 1/1); Meckel syndrome 6 (OMIM:612284, 7/7)
- CCDC28B (coiled-coil domain containing 28B): Bardet-Biedl syndrome 1 (OMIM:209900)
- CEP19 (centrosomal protein 19): Bardet-Biedl syndrome (ORPHA:110, occasional)
- CEP290 (centrosomal protein 290): Bardet-Biedl syndrome (ORPHA:110, occasional)
- CFAP418 (cilia and flagella associated protein 418): Bardet-Biedl syndrome (ORPHA:110, occasional)
- CLDN1 (claudin 1): neonatal ichthyosis-sclerosing cholangitis syndrome (OMIM:607626, 3/3)
- CP (ceruloplasmin): Aceruloplasminemia (ORPHA:48818)
- CTNNB1 (catenin beta 1): Pediatric hepatocellular carcinoma (ORPHA:33402, very frequent)
- DCDC2 (doublecortin domain containing 2): nephronophthisis 19 (OMIM:616217, 1/2); Senior-Boichis syndrome (ORPHA:84081, frequent)
- DLL4 (delta like canonical Notch ligand 4): Adams-Oliver syndrome 6 (OMIM:616589, 1/23)
- DNASE2 (deoxyribonuclease 2, lysosomal): autoinflammatory-pancytopenia syndrome due to DNASE2 deficiency (OMIM:619858, 2/2)
- DPM1 (dolichyl-phosphate mannosyltransferase subunit 1, catalytic): DPM1-CDG (ORPHA:79322, occasional)
- DZIP1L (DAZ interacting zinc finger protein 1 like): Autosomal recessive polycystic kidney disease (ORPHA:731, very frequent)
- FADD (Fas associated via death domain): FADD-related immunodeficiency (ORPHA:306550, frequent)
- GLIS3 (GLIS family zinc finger 3): neonatal diabetes mellitus with congenital hypothyroidism (OMIM:610199, 3/6)
- GPD1 (glycerol-3-phosphate dehydrogenase 1): transient infantile hypertriglyceridemia and hepatosteatosis (OMIM:614480, 2/2)
- GPR35 (G protein-coupled receptor 35): Primary sclerosing cholangitis (ORPHA:171, frequent)
- HAMP (hepcidin antimicrobial peptide): hemochromatosis type 2B (OMIM:613313, 2/2)
- HBB (hemoglobin subunit beta): Beta-thalassemia major (ORPHA:231214, occasional); Unstable beta globin chain variant disease (ORPHA:231226, occasional)
- IARS1 (isoleucyl-tRNA synthetase 1): growth retardation, intellectual developmental disorder, hypotonia, and hepatopathy (OMIM:617093, 2/3); Growth delay-intellectual disability-hepatopathy syndrome (ORPHA:541423, frequent)
- IFT122 (intraflagellar transport 122): cranioectodermal dysplasia 1 (OMIM:218330, 1/10)
- IFT140 (intraflagellar transport 140): short-rib thoracic dysplasia 9 with or without polydactyly (OMIM:266920)
- IFT172 (intraflagellar transport 172): short-rib thoracic dysplasia 10 with or without polydactyly (OMIM:615630); Bardet-Biedl syndrome (ORPHA:110, occasional)
- IFT27 (intraflagellar transport 27): Bardet-Biedl syndrome (ORPHA:110, occasional)
- IFT54 (intraflagellar transport 54): Senior-Loken syndrome 9 (OMIM:616629, 2/8)
- IFT56 (intraflagellar transport 56): biliary, renal, neurologic, and skeletal syndrome (OMIM:619534, 1/6)
- IFT74 (intraflagellar transport 74): Bardet-Biedl syndrome (ORPHA:110, occasional)
- IL12A (interleukin 12A): Primary biliary cholangitis (ORPHA:186, frequent)
- IL12RB1 (interleukin 12 receptor subunit beta 1): Primary biliary cholangitis (ORPHA:186, frequent)
- INPP5E (inositol polyphosphate-5-phosphatase E): Joubert syndrome 1 (OMIM:213300, 2/7)
- INSR (insulin receptor): Donohue syndrome (OMIM:246200)
- IRF5 (interferon regulatory factor 5): Primary biliary cholangitis (ORPHA:186, frequent)
- KIF12 (kinesin family member 12): cholestasis, progressive familial intrahepatic, 8 (OMIM:619662, 4/5)
- KIF3B (kinesin family member 3B): retinitis pigmentosa 89 (OMIM:618955, 1/6)
- LIPA (lipase A, lysosomal acid type): lysosomal acid lipase deficiency (OMIM:278000, 3/4)
- LYN (LYN proto-oncogene, Src family tyrosine kinase): autoinflammatory disease, systemic, with vasculitis (OMIM:620376, 2/3)
- LZTFL1 (leucine zipper transcription factor like 1): Bardet-Biedl syndrome (ORPHA:110, occasional)
- MARS1 (methionyl-tRNA synthetase 1): severe early-onset pulmonary alveolar proteinosis due to MARS deficiency (OMIM:615486, 1/29)
- MED12 (mediator complex subunit 12): cholestasis-pigmentary retinopathy-cleft palate syndrome (OMIM:301068, 1/4)
- MET (MET proto-oncogene, receptor tyrosine kinase): Pediatric hepatocellular carcinoma (ORPHA:33402, very frequent)
- MKKS (MKKS centrosomal shuttling protein): Bardet-Biedl syndrome (ORPHA:110, occasional)
- MKS1 (MKS transition zone complex subunit 1): Bardet-Biedl syndrome (ORPHA:110, occasional)
- MMEL1 (membrane metalloendopeptidase like 1): Primary biliary cholangitis (ORPHA:186, frequent)
- MPI (mannose phosphate isomerase): MPI-CDG (ORPHA:79319, very frequent); MPI-congenital disorder of glycosylation (OMIM:602579, 1/1)
- MST1 (macrophage stimulating 1): Primary sclerosing cholangitis (ORPHA:171, frequent)
- MTTP (microsomal triglyceride transfer protein): Abetalipoproteinemia (ORPHA:14, very rare)
- NEK1 (NIMA related kinase 1): short-rib thoracic dysplasia 6 with or without polydactyly (OMIM:263520, occasional)
- NEK8 (NIMA related kinase 8): renal-hepatic-pancreatic dysplasia 2 (OMIM:615415); Renal-hepatic-pancreatic dysplasia (ORPHA:294415, occasional)
- NGLY1 (N-glycanase 1): congenital disorder of deglycosylation 1 (OMIM:615273, 1/4)
- NHP2 (NHP2 ribonucleoprotein): dyskeratosis congenita, autosomal recessive 1 (OMIM:224230)
- NOP10 (NOP10 ribonucleoprotein): dyskeratosis congenita, autosomal recessive 1 (OMIM:224230)
- NPHP1 (nephrocystin 1): Bardet-Biedl syndrome (ORPHA:110, occasional)
- NPHP3 (nephrocystin 3): nephronophthisis 3 (OMIM:604387, 6/53); Renal-Hepatic-Pancreatic Dysplasia 1 (OMIM:208540); Renal-hepatic-pancreatic dysplasia (ORPHA:294415, occasional)
- OFD1 (OFD1 centriole and centriolar satellite protein): orofaciodigital syndrome I (OMIM:311200)
- PEX1 (peroxisomal biogenesis factor 1): peroxisome biogenesis disorder 1B (OMIM:601539)
- PHKA2 (phosphorylase kinase regulatory subunit alpha 2): Glycogen storage disease due to liver phosphorylase kinase deficiency (ORPHA:264580, frequent)
- PHKB (phosphorylase kinase regulatory subunit beta): Glycogen storage disease due to liver and muscle phosphorylase kinase deficiency (ORPHA:79240, frequent)
- PHKG2 (phosphorylase kinase catalytic subunit gamma 2): Glycogen storage disease due to liver phosphorylase kinase deficiency (ORPHA:264580, frequent)
- PKHD1 (PKHD1 ciliary IPT domain containing fibrocystin/polyductin): Caroli disease (ORPHA:53035, very rare); polycystic kidney disease 4 (OMIM:263200, 13/16); Autosomal recessive polycystic kidney disease (ORPHA:731, very frequent)
- PLIN1 (perilipin 1): PLIN1-related familial partial lipodystrophy (ORPHA:280356, frequent)
- PMM2 (phosphomannomutase 2): PMM2-congenital disorder of glycosylation (OMIM:212065, 4/4); PMM2-CDG (ORPHA:79318, occasional)
- POU2AF1 (POU class 2 homeobox associating factor 1): Primary biliary cholangitis (ORPHA:186, frequent)
- PRIM1 (DNA primase subunit 1): primordial dwarfism-immunodeficiency-lipodystrophy syndrome (OMIM:620005, 1/5)
- PSKH1 (protein serine kinase H1): cholestasis, progressive familial intrahepatic, 13 (OMIM:620962, 2/2)
- PTRH2 (peptidyl-tRNA hydrolase 2): neurologic, endocrine, and pancreatic disease, multisystem, infantile-onset 1 (OMIM:616263, 2/2)
- PYGL (glycogen phosphorylase L): Glycogen storage disease due to liver glycogen phosphorylase deficiency (ORPHA:369, occasional)
- RBCK1 (RANBP2-type and C3HC4-type zinc finger containing 1): polyglucosan body myopathy 1 with or without immunodeficiency (OMIM:615895, 1/3)
- RNU7-1 (RNA, U7 small nuclear 1): Aicardi-Goutieres syndrome 9 (OMIM:619487, 1/16)
- SC5D (sterol-C5-desaturase): lathosterolosis (OMIM:607330, 1/1)
- SCAPER (S-phase cyclin A associated protein in the ER): Bardet-Biedl syndrome (ORPHA:110, occasional)
- SCLT1 (sodium channel and clathrin linker 1): Bardet-Biedl syndrome (ORPHA:110, occasional)
- SCYL1 (SCY1 like pseudokinase 1): Acute infantile liver failure-cerebellar ataxia-peripheral sensory motor neuropathy syndrome (ORPHA:466794, frequent); acute infantile liver failure-cerebellar ataxia-peripheral sensory motor neuropathy syndrome (OMIM:616719, 2/3)
- SDCCAG8 (SHH signaling and ciliogenesis regulator SDCCAG8): Bardet-Biedl syndrome (ORPHA:110, occasional)
- SEMA4D (semaphorin 4D): Primary sclerosing cholangitis (ORPHA:171, frequent)
- SERPINA1 (serpin family A member 1): Alpha-1-antitrypsin deficiency (ORPHA:60, frequent)
- SKIC2 (SKI2 subunit of superkiller complex): Trichohepatoenteric syndrome (ORPHA:84064, frequent)
- SKIC3 (SKI3 subunit of superkiller complex): trichohepatoenteric syndrome 1 (OMIM:222470, 14/27); Trichohepatoenteric syndrome (ORPHA:84064, frequent)
- SLC25A13 (solute carrier family 25 member 13): citrullinemia, type II, adult-onset (OMIM:603471, 11/14); Citrullinemia type II (ORPHA:247585, occasional)
- SMPD1 (sphingomyelin phosphodiesterase 1): Chronic neurovisceral acid sphingomyelinase deficiency (ORPHA:618891, occasional)
- SPIB (Spi-B transcription factor): Primary biliary cholangitis (ORPHA:186, frequent)
- STN1 (STN1 subunit of CST complex): cerebroretinal microangiopathy with calcifications and cysts 2 (OMIM:617341, 2/2)
- TALDO1 (transaldolase 1): transaldolase deficiency (OMIM:606003)
- TCF4 (transcription factor 4): Primary sclerosing cholangitis (ORPHA:171, frequent)
- TERT (telomerase reverse transcriptase): dyskeratosis congenita, autosomal dominant 2 (OMIM:613989, 2/6)
- TFR2 (transferrin receptor 2): TFR2-related hemochromatosis (ORPHA:225123, occasional)
- TMEM67 (transmembrane protein 67): COACH syndrome 1 (OMIM:216360, 10/12); Meckel syndrome, type 3 (OMIM:607361); Senior-Boichis syndrome (ORPHA:84081, frequent); 2 more
- TNFSF15 (TNF superfamily member 15): Primary biliary cholangitis (ORPHA:186, frequent)
- TNPO3 (transportin 3): Primary biliary cholangitis (ORPHA:186, frequent)
- TRIM32 (tripartite motif containing 32): Bardet-Biedl syndrome (ORPHA:110, occasional)
- TTC8 (tetratricopeptide repeat domain 8): Bardet-Biedl syndrome (ORPHA:110, occasional)
- TXNDC15 (thioredoxin domain containing 15): meckel syndrome 14 (OMIM:619879, 1/4)
- UBR1 (ubiquitin protein ligase E3 component n-recognin 1): Johanson-Blizzard syndrome (OMIM:243800, 1/1)
- UGGT1 (UDP-glucose glycoprotein glucosyltransferase 1): Congenital disorder of glycosylation, type IICC (OMIM:621381, 1/11)
- UNC45A (unc-45 myosin chaperone A): osteootohepatoenteric syndrome (OMIM:619377, 1/4)
- USP53 (ubiquitin specific peptidase 53): cholestasis, progressive familial intrahepatic, 7, with or without hearing loss (OMIM:619658, 4/4)
- VMA12 (vacuolar ATPase assembly factor VMA12): TMEM199-CDG (OMIM:616829, 5/7)
- WDPCP (WD repeat containing planar cell polarity effector): Bardet-Biedl syndrome (ORPHA:110, occasional)
- WDR35 (WD repeat domain 35): short-rib thoracic dysplasia 7 with or without polydactyly (OMIM:614091)

Genes in whose patients this phenotype was looked for and not seen (1):
- IFT140 : Cranioectodermal dysplasia 5 (OMIM:621180, 0/1)

Further genes annotated to more specific terms (39):
- ACADVL (acyl-CoA dehydrogenase very long chain)
- ALG9 (ALG9 alpha-1,2-mannosyltransferase)
- ANKS6 (ankyrin repeat and sterile alpha motif domain containing 6)
- ARHGAP31 (Rho GTPase activating protein 31)
- B9D1 (B9 domain containing 1)
- B9D2 (B9 domain containing 2)
- BCS1L (BCS1 ubiquinol-cytochrome c reductase complex chaperone)
- CEP164 (centrosomal protein 164)
- CSPP1 (centrosome and spindle pole associated protein 1)
- CYP7B1 (cytochrome P450 family 7 subfamily B member 1)
- DGUOK (deoxyguanosine kinase)
- DOCK6 (dedicator of cytokinesis 6)
- DYNC2H1 (dynein cytoplasmic 2 heavy chain 1)
- DYNC2I1 (dynein 2 intermediate chain 1)
- DYNC2I2 (dynein 2 intermediate chain 2)
- EOGT (EGF domain specific O-linked N-acetylglucosamine transferase)
- HJV (hemojuvelin BMP co-receptor)
- IFT80 (intraflagellar transport 80)
- INVS (inversin)
- IQCB1 (IQ motif containing B1)
- MPV17 (mitochondrial inner membrane protein MPV17)
- NOTCH1 (notch receptor 1)
- NPHP4 (nephrocystin 4)
- PNPLA6 (patatin like domain 6, lysophospholipase)
- RBPJ (recombination signal binding protein for immunoglobulin kappa J region)
- RINT1 (RAD50 interactor 1)
- RPGRIP1 (RPGR interacting protein 1)
- RPGRIP1L (RPGRIP1 like)
- SLC51A (solute carrier family 51 member A)
- SLC51B (SLC51 subunit beta)
- TCTN1 (tectonic family member 1)
- TCTN2 (tectonic family member 2)
- TCTN3 (tectonic family member 3)
- TMEM107 (transmembrane protein 107)
- TMEM216 (transmembrane protein 216)
- TMEM231 (transmembrane protein 231)
- TMEM237 (transmembrane protein 237)
- TULP3 (TUB like protein 3)
- WDR19 (WD repeat domain 19)

Phenotype: Hepatic fibrosis
The presence of excessive fibrous connective tissue in the liver. Fibrosis is a reparative or reactive process.
Identifier: HP:0001395
Synonyms: Liver fibrosis
Parent terms: is a Abnormal liver morphology
Child terms with annotated genes: Periportal fibrosis (11); Congenital hepatic fibrosis (46); Hepatic bridging fibrosis (10)
